# UDP-N-acetylglucosamine biosynthetic process

Organism: Xenopus tropicalis
Source: Gene Ontology annotations
Aspect: biological process
Evidence codes: IBA biological aspect of ancestor; IEA electronic annotation

The chemical reactions and pathways resulting in the formation of UDP-N-acetylglucosamine, a substance composed of N-acetylglucosamine, a common structural unit of oligosaccharides, in glycosidic linkage with uridine diphosphate.

Genes annotated directly (6):
- uap1l1 (UDP-N-acetylglucosamine pyrophosphorylase 1 like 1): involved in, IBA
- gfpt2 (glutamine-fructose-6-phosphate transaminase 2): acts upstream of or within, IEA | involved in, IBA
- uap1 (UDP-N-acetylglucosamine pyrophosphorylase 1): involved in, IBA
- pgm3 (phosphoglucomutase 3): acts upstream of or within, IEA | involved in, IBA
- gnpnat1 (glucosamine-phosphate N-acetyltransferase 1): acts upstream of or within, IEA
- gfpt1 (glutamine--fructose-6-phosphate transaminase 1): acts upstream of or within, IEA | involved in, IBA

Identifier: GO:0006048
Synonyms: UDP-GlcNAc biosynthesis; UDP-GlcNAc biosynthetic process; UDP-N-acetylglucosamine anabolism; UDP-N-acetylglucosamine biosynthesis; UDP-N-acetylglucosamine formation; UDP-N-acetylglucosamine synthesis
Parent terms: is a UDP-N-acetylglucosamine metabolic process; is a nucleotide-sugar biosynthetic process; is a amino sugar biosynthetic process
